protein poly-ADP-ribosylation
Arabidopsis thaliana, Gene Ontology annotations

The transfer of multiple ADP-ribose residues from NAD to a protein amino acid, forming a poly(ADP-ribose) chain.

Identifier: GO:0070212
Synonyms: addition of poly-ADP-ribose to protein; poly(ADP-ribose) addition to protein; protein amino acid poly-ADP-ribosylation; protein poly(ADP-ribose) synthesis
Parent terms: is a post-translational protein modification
Aspect: biological process
Evidence codes: IDA direct assay; IEA electronic annotation

Genes annotated directly (3):
- PARP2 (poly(ADP-ribose) polymerase): acts upstream of or within, IDA PMID:33324653 | involved in, IEA
- PARP1 (poly(ADP-ribose) polymerase 2): acts upstream of or within, IDA PMID:33324653 | involved in, IEA
- NUDT7 (MutT/nudix family protein): acts upstream of or within, IDA PMID:19656905
